Relations of Homo sapiens SORCS1 in curated interaction databases, through Pathway Commons

SORCS1 interacts with CFTR (IntAct/BioGRID) [PMID 26618866]; FURIN (HPRD) [PMID 12482870]; NTS (IntAct) [PMID 24128306]; PILRA (IntAct) [PMID 30388101]; SORT1 (IntAct/BioGRID) [PMID 12482870, 24128306].